PMC4372331-pone.0119383.s005.xlsx-HER2-gene ERBB2
Homo sapiens, Enrichr library Rummagene kinases

Study: PMC4372331
Set type: gene sets mined from supplementary tables of open-access papers
Resource: https://rummagene.com/

Genes (9):
BCAR1, CPAP, DIS3L, EPS8, GABRE, SP4, TMEM131L, TTC7A, ZCWPW1
